Relations of Homo sapiens CDK8 in curated interaction databases, through Pathway Commons

CDK8 interacts with ACAD11 (BioGRID) [PMID 24981860]; AQR (IntAct/BioGRID) [PMID 29568061]; AR (IntAct/BioGRID) [PMID 33640491]; ARID4B (IntAct/BioGRID) [PMID 29568061]; AURKA (IntAct/BioGRID) [PMID 24412244]; BAG6 (IntAct/BioGRID) [PMID 26496610]; BCCIP (IntAct/BioGRID) [PMID 29568061]; BCKDHA (IntAct/BioGRID) [PMID 32707033]; BCL6 (BioGRID) [PMID 22668559]; BMPR1A (IntAct/BioGRID) [PMID 24412244]; BRCA1 (BioGRID) [PMID 9159119]; BRD2 (HPRD) [PMID 12145330]; BRD4 (IntAct/DIP) [PMID 20098423]; BRD8 (IntAct) [PMID 29568061]; BRIP1 (IntAct/BioGRID) [PMID 29568061]; BRPF3 (BioGRID) [PMID 31753913]; BUB1 (IntAct/BioGRID) [PMID 24412244]; BUD13 (IntAct/BioGRID) [PMID 26496610]; CBX3 (IntAct/BioGRID) [PMID 32707033]; CBX5 (IntAct/BioGRID) [PMID 32707033]; CCNC (IntAct/DIP/BioGRID/HPRD) [PMID 7568034, 9150135, 9710619, 9734358, 10024883, 10353252 and 23 more]; CCND1 (IntAct/BioGRID) [PMID 24412244]; CCNH (BioGRID/HPRD) [PMID 10993082]; CCNT1 (IntAct/DIP) [PMID 20098423]; CCT2 (IntAct) [PMID 19047373].
CDK8 interacts with CCT3 (IntAct) [PMID 19047373]; CCT4 (IntAct) [PMID 19047373]; CCT5 (IntAct) [PMID 19047373]; CCT6A (IntAct) [PMID 19047373]; CCT7 (IntAct) [PMID 19047373]; CCT8 (IntAct) [PMID 19047373]; CDC16 (IntAct) [PMID 29568061]; CDC37 (IntAct/BioGRID) [PMID 29568061, 32707033]; CDH1 (IntAct/BioGRID) [PMID 24412244]; CDK11B (IntAct/BioGRID/HPRD) [PMID 15175163, 29568061]; CDK16 (IntAct/BioGRID) [PMID 26186194, 28514442, 33961781]; CDK19 (IntAct/DIP/BioGRID) [PMID 15175163, 19047373, 24981860, 25344755, 26186194, 28514442 and 2 more]; CDK3 (DIP) [PMID 25344755]; CDK9 (IntAct/DIP) [PMID 20098423, 23746844]; CDKN2B (HPRD) [PMID 12007796]; CEBPB (BioGRID) [PMID 14759369]; CELF1 (IntAct/BioGRID) [PMID 26496610]; CREBBP (DIP/BioGRID) [PMID 9710619, 16799563]; CRYAA (IntAct) [PMID 32814053]; CTDP1 (IntAct/BioGRID) [PMID 19914168, 26496610]; CTR9 (IntAct/BioGRID) [PMID 29568061]; DDX10 (IntAct/BioGRID) [PMID 29568061]; DEK (IntAct/BioGRID) [PMID 32707033]; DENND4C (IntAct/BioGRID) [PMID 26496610]; DNAJC12 (BioGRID) [PMID 33961781].
CDK8 interacts with DUT (IntAct) [PMID 29568061]; DYNC1H1 (IntAct) [PMID 32814053]; E2F1 (IntAct/DIP) [PMID 18794899]; EHMT1 (IntAct/BioGRID) [PMID 29568061]; EHMT2 (BioGRID) [PMID 18691967]; ELOA (IntAct/BioGRID) [PMID 29568061]; ELOB (IntAct) [PMID 29568061]; ERBB2 (IntAct/BioGRID) [PMID 24412244]; ERCC3 (BioGRID) [PMID 10993082]; ESF1 (IntAct/BioGRID) [PMID 29568061]; ESR1 (BioGRID) [PMID 11867769]; ESR2 (BioGRID) [PMID 11867769]; FBXL19 (BioGRID) [PMID 33961781]; FBXW7 (BioGRID) [PMID 25720964]; FTSJ3 (IntAct/BioGRID) [PMID 29568061]; GCFC2 (IntAct/BioGRID) [PMID 26496610]; GCN1 (IntAct) [PMID 19047373]; GEMIN5 (IntAct/BioGRID) [PMID 26496610]; GET4 (IntAct/BioGRID) [PMID 26496610]; GNL2 (IntAct/BioGRID) [PMID 29568061]; GPALPP1 (IntAct) [PMID 29568061]; GTF2E1 (IntAct/BioGRID) [PMID 29568061]; GTF2E2 (IntAct/BioGRID) [PMID 29568061]; GTF2F1 (IntAct/BioGRID) [PMID 9121429, 29568061]; GTF3C1 (IntAct/BioGRID) [PMID 29568061].
CDK8 interacts with GTF3C3 (IntAct/BioGRID) [PMID 29568061]; GTF3C4 (IntAct/BioGRID) [PMID 29568061]; GTF3C5 (IntAct/BioGRID) [PMID 29568061]; H3-5 (BioGRID) [PMID 26496610]; H3C1 (IntAct) [PMID 26496610]; H3C10 (IntAct) [PMID 26496610]; H3C11 (IntAct) [PMID 26496610]; H3C12 (IntAct) [PMID 26496610]; H3C13 (BioGRID) [PMID 22379099]; H3C14 (BioGRID) [PMID 22379099]; H3C15 (BioGRID) [PMID 22379099]; H3C2 (IntAct) [PMID 26496610]; H3C3 (IntAct) [PMID 26496610]; H3C4 (IntAct) [PMID 26496610]; H3C6 (IntAct) [PMID 26496610]; H3C7 (IntAct) [PMID 26496610]; H3C8 (IntAct) [PMID 26496610]; HAT1 (IntAct) [PMID 29568061]; HDGF (IntAct/BioGRID) [PMID 29568061]; HERC2 (IntAct/BioGRID) [PMID 23602568]; HIF1A (IntAct/BioGRID) [PMID 23746844]; HIVEP1 (IntAct/BioGRID) [PMID 29568061]; HMGA1 (IntAct/BioGRID) [PMID 32707033]; HNF4A (BIND) [PMID 14988562]; HNRNPD (BioGRID) [PMID 26318153].
CDK8 interacts with HNRNPF (IntAct/BioGRID) [PMID 23602568]; HNRNPL (BioGRID) [PMID 28611215]; HSP90AA5P (IntAct/BioGRID) [PMID 26186194, 28514442, 33961781]; HSPA1A (IntAct) [PMID 29568061]; ISY1 (IntAct/BioGRID) [PMID 29568061]; KAT14 (IntAct/BioGRID) [PMID 29568061]; KAT2A (IntAct/BioGRID) [PMID 18418385, 29568061]; KAT2B (IntAct/BioGRID) [PMID 9710619, 29568061]; KIF4A (IntAct/BioGRID) [PMID 29568061]; KLK6 (IntAct) [PMID 32814053]; KPNA1 (IntAct/BioGRID) [PMID 29568061]; KRAS (IntAct/BioGRID) [PMID 24412244]; LARP7 (IntAct) [PMID 29568061]; LAS1L (IntAct/BioGRID) [PMID 29568061]; LZIC (IntAct/BioGRID) [PMID 28514442]; MAML1 (BIND/BioGRID/HPRD) [PMID 15546612]; MASTL (IntAct) [PMID 29568061]; MBIP (IntAct/BioGRID) [PMID 29568061]; MBP (BioGRID) [PMID 15328539]; MCC (IntAct/BioGRID) [PMID 24412244]; MDC1 (IntAct/BioGRID) [PMID 29568061]; MED1 (IntAct/DIP/BioGRID/HPRD) [PMID 10024883, 10198638, 10882111, 11867769, 12145330, 14983011 and 14 more]; MED10 (IntAct/BioGRID) [PMID 10024883, 10198638, 11867769, 15175163, 15989967, 23602568 and 6 more]; MED11 (IntAct/BioGRID/HPRD) [PMID 15175163, 23602568, 24981860, 26496610, 29568061, 35271311]; MED12 (IntAct/DIP/BioGRID/HPRD) [PMID 10198638, 10882111, 11867769, 15175163, 19047373, 20098423 and 15 more].
CDK8 interacts with MED12L (IntAct/BioGRID) [PMID 24981860, 26186194, 28514442, 29568061, 33961781]; MED13 (IntAct/DIP/BioGRID/HPRD) [PMID 10198638, 10882111, 11867769, 15175163, 19047373, 20098423 and 11 more]; MED13L (IntAct/BioGRID) [PMID 15175163, 23602568, 24981860, 26186194, 26496610, 28514442 and 3 more]; MED14 (IntAct/DIP/BioGRID/HPRD) [PMID 9734358, 10024883, 10198638, 10882111, 11416138, 15175163 and 12 more]; MED15 (IntAct/DIP/BioGRID/HPRD) [PMID 14657022, 15175163, 16799563, 18418385, 20098423, 20720539 and 9 more]; MED16 (IntAct/DIP/BioGRID/HPRD) [PMID 10198638, 10882111, 11867769, 15175163, 20098423, 23602568 and 7 more]; MED17 (IntAct/DIP/BioGRID/HPRD) [PMID 10198638, 10882111, 11867769, 15175163, 20098423, 23602568 and 8 more]; MED18 (IntAct/BioGRID/HPRD) [PMID 15175163, 23602568, 24981860, 26496610, 28514442, 29568061 and 1 more]; MED19 (IntAct/BioGRID/HPRD) [PMID 15175163, 21729782, 23563140, 24981860, 26186194, 28514442 and 4 more]; MED20 (IntAct/BioGRID/HPRD) [PMID 10882111, 11867769, 15175163, 23602568, 24981860, 26186194 and 5 more]; MED21 (IntAct/BioGRID/HPRD) [PMID 9315662, 9710619, 9734358, 10024883, 10198638, 10882111 and 10 more]; MED22 (IntAct/BioGRID/HPRD) [PMID 15175163, 20098423, 23602568, 24981860, 26186194, 26496610 and 3 more]; MED23 (IntAct/DIP/BioGRID/HPRD) [PMID 10353252, 11416138, 11867769, 15175163, 18418385, 20098423 and 9 more]; MED24 (IntAct/DIP/BioGRID/HPRD) [PMID 10024883, 10198638, 10882111, 11867769, 15175163, 19047373 and 11 more]; MED25 (IntAct/DIP/BioGRID/HPRD) [PMID 14657022, 14983011, 15175163, 20098423, 25792360, 26186194 and 4 more]; MED26 (IntAct/DIP/BioGRID/HPRD) [PMID 15175163, 20098423, 21729782, 23746844, 24981860]; MED27 (IntAct/BioGRID) [PMID 15175163, 23602568, 24981860, 26186194, 26496610, 28514442 and 3 more]; MED28 (IntAct/BioGRID/HPRD) [PMID 15175163, 23602568, 24981860, 26186194, 26496610, 28514442 and 3 more]; MED29 (IntAct/BioGRID/HPRD) [PMID 15175163, 23602568, 24981860, 26186194, 26496610, 28514442 and 4 more]; MED30 (IntAct/BioGRID/HPRD) [PMID 15175163, 18691967, 23602568, 24981860, 26186194, 26496610 and 3 more]; MED31 (IntAct/BioGRID/HPRD) [PMID 10024883, 10198638, 15175163, 23602568, 24981860, 26496610 and 2 more]; MED4 (IntAct/BioGRID/HPRD) [PMID 15175163, 23602568, 24981860, 25281560, 26186194, 26496610 and 5 more]; MED6 (IntAct/DIP/BioGRID/HPRD) [PMID 9734358, 10024883, 10198638, 10882111, 11416138, 11867769 and 13 more]; MED7 (IntAct/BioGRID/HPRD) [PMID 10353252, 10882111, 11867769, 15175163, 23602568, 24981860 and 4 more]; MED8 (IntAct/BioGRID/HPRD) [PMID 12584197, 15175163, 23602568, 24981860, 26186194, 26344197 and 5 more].
CDK8 interacts with MED9 (IntAct/BioGRID/HPRD) [PMID 14638676, 15175163, 20098423, 23602568, 24981860, 26186194 and 6 more]; MEPCE (IntAct) [PMID 29568061]; MFAP1 (IntAct/BioGRID) [PMID 29568061]; MGA (IntAct/BioGRID) [PMID 29568061]; MLH3 (IntAct/BioGRID) [PMID 24412244]; MNAT1 (IntAct/BioGRID) [PMID 29568061]; MSH2 (IntAct/BioGRID) [PMID 29568061]; MTA3 (IntAct/BioGRID) [PMID 29568061]; MTBP (IntAct/BioGRID) [PMID 26496610, 29568061, 30695077]; MYC (BioGRID) [PMID 11673469]; MYSM1 (IntAct/BioGRID) [PMID 29568061]; NACC1 (IntAct/BioGRID) [PMID 29568061]; NIPBL (BioGRID) [PMID 20720539]; NRIP1 (BioGRID) [PMID 21868449]; NSRP1 (IntAct) [PMID 29568061]; NUDCD1 (IntAct) [PMID 29021621]; NUP205 (IntAct/BioGRID) [PMID 29568061]; PAF1 (IntAct/BioGRID) [PMID 29568061]; PARP1 (BioGRID) [PMID 15808511, 16204234]; PBXIP1 (BioGRID) [PMID 33961781]; PCF11 (IntAct/BioGRID) [PMID 26496610]; PCID2 (IntAct/BioGRID) [PMID 29568061]; PES1 (IntAct/BioGRID) [PMID 29568061]; PNISR (IntAct/BioGRID) [PMID 29568061]; POLA1 (IntAct/BioGRID) [PMID 29568061].
CDK8 interacts with POLA2 (IntAct/BioGRID) [PMID 29568061]; POLH (IntAct) [PMID 29568061]; POLR1D (IntAct/BioGRID) [PMID 26496610]; POLR2A (BioGRID/HPRD) [PMID 8700522, 9710619, 11278802, 12145330, 15009212, 15328539 and 2 more]; POLR2B (BioGRID) [PMID 24981860]; POLR2C (IntAct/BioGRID) [PMID 24981860, 26496610]; POLR2E (BioGRID) [PMID 24981860]; POLR2H (BioGRID) [PMID 24981860]; POLR2I (BioGRID) [PMID 24981860]; POLR3C (IntAct/BioGRID) [PMID 29568061]; PPIL2 (IntAct/BioGRID) [PMID 29568061]; PPM1G (IntAct/BioGRID) [PMID 29568061]; PPM1K (IntAct/BioGRID) [PMID 32707033]; PPP1R12A (IntAct/BioGRID) [PMID 26186194, 28514442, 33961781]; PPP4R3A (IntAct/BioGRID) [PMID 29568061]; PRIM1 (IntAct/BioGRID) [PMID 29568061]; PRIM2 (IntAct/BioGRID) [PMID 29568061]; PRKDC (IntAct) [PMID 19047373]; PRKN (BioGRID) [PMID 35256949, 35509820]; PRMT5 (BioGRID) [PMID 23749998]; RAD18 (IntAct/BioGRID) [PMID 29568061]; RADX (IntAct/BioGRID) [PMID 29568061]; RBM28 (IntAct) [PMID 29568061]; RBM33 (IntAct) [PMID 29568061]; RBM4 (IntAct/BioGRID) [PMID 26496610].
CDK8 interacts with RBM45 (IntAct/BioGRID) [PMID 26496610]; RIF1 (IntAct/BioGRID) [PMID 29568061]; RNF20 (IntAct/BioGRID) [PMID 29568061]; RNF40 (IntAct) [PMID 29568061]; RPA2 (IntAct) [PMID 29568061]; SBNO1 (IntAct/BioGRID) [PMID 29568061]; SEC13 (IntAct) [PMID 29568061]; SEC16A (IntAct/BioGRID) [PMID 29568061]; SKIC8 (IntAct/BioGRID) [PMID 29568061]; SLC4A1AP (IntAct/BioGRID) [PMID 29568061]; SMAD1 (IntAct/BioGRID) [PMID 19914168]; SMAD2 (BioGRID) [PMID 19914168]; SMAD3 (BioGRID) [PMID 19914168]; SMAD5 (BioGRID) [PMID 19914168]; SMARCA2 (BioGRID/HPRD) [PMID 9710619]; SMARCA4 (BioGRID) [PMID 22668559]; SMARCB1 (BioGRID/HPRD) [PMID 9710619]; SMARCC1 (BioGRID/HPRD) [PMID 9710619]; SMARCC2 (BioGRID/HPRD) [PMID 9710619]; SMARCD1 (HPRD) [PMID 9710619]; SMC1A (BioGRID) [PMID 20720539]; SMC3 (BioGRID) [PMID 20720539]; SNRNP70 (IntAct/BioGRID) [PMID 32707033]; SREBF1 (IntAct/DIP/BioGRID) [PMID 11834832, 16799563]; SREBF2 (IntAct/DIP) [PMID 16799563].
CDK8 interacts with SRGAP1 (IntAct/BioGRID) [PMID 26496610]; SRRM1 (IntAct) [PMID 29568061]; STK38 (BioGRID) [PMID 23749998]; SUGP2 (IntAct/BioGRID) [PMID 29568061]; SUPT7L (IntAct/BioGRID) [PMID 26496610]; SURF6 (IntAct) [PMID 29568061]; SUZ12 (BioGRID) [PMID 22668559]; TACC2 (HPRD) [PMID 15175163]; TADA2A (IntAct/BioGRID) [PMID 20508642, 29568061]; TADA3 (IntAct/BioGRID) [PMID 29568061]; TAF1 (IntAct/BioGRID) [PMID 26496610]; TAF6L (IntAct/BioGRID) [PMID 29568061]; TAF9B (IntAct) [PMID 29568061]; TBX3 (IntAct/BioGRID) [PMID 26496610]; TCEA1 (BioGRID) [PMID 9305922, 10454562]; TCP1 (IntAct) [PMID 19047373]; TFCP2 (IntAct/BioGRID) [PMID 32707033]; THRA (BioGRID) [PMID 10198638]; THRAP3 (BioGRID) [PMID 10198638]; TICRR (BioGRID) [PMID 30695077]; TOP1 (BioGRID) [PMID 12549820]; TOPBP1 (BioGRID) [PMID 30695077]; TP53 (BioGRID) [PMID 10024883]; TP53BP1 (IntAct/BioGRID) [PMID 29568061, 29656893]; TRA2A (IntAct/BioGRID) [PMID 32707033].
CDK8 interacts with TRRAP (IntAct/BioGRID) [PMID 18418385]; UBL4A (IntAct/BioGRID) [PMID 26496610]; USP7 (BioGRID) [PMID 27934968]; WAC (IntAct) [PMID 29568061]; WAPL (IntAct/BioGRID) [PMID 29568061]; WDHD1 (IntAct/BioGRID) [PMID 29568061]; WDR5 (IntAct/BioGRID) [PMID 29568061]; WDR77 (BioGRID) [PMID 23749998]; WIZ (IntAct/BioGRID) [PMID 29568061]; WWP1 (IntAct/BioGRID) [PMID 26496610]; XAB2 (IntAct/BioGRID) [PMID 29568061]; YEATS2 (IntAct/BioGRID) [PMID 29568061]; ZMYM4 (IntAct/BioGRID) [PMID 29568061]; ZNF131 (IntAct/BioGRID) [PMID 26496610, 29568061]; ZNF281 (IntAct/BioGRID) [PMID 29568061]; ZNF350 (BioGRID) [PMID 33961781]; ZNF830 (IntAct/BioGRID) [PMID 29568061]; ZSCAN21 (IntAct/BioGRID) [PMID 29568061]; ZZZ3 (IntAct/BioGRID) [PMID 29568061].
CDK8 is in a complex with ACTL6A (CORUM) [PMID 9710619]; CCNC (IntAct/CORUM) [PMID 9710619, 9734358, 10024883, 10198638, 10353252, 10882111 and 10 more]; CCNH (CORUM) [PMID 9710619]; CCNT1 (CORUM) [PMID 15546612]; CDK19 (CORUM) [PMID 15175163]; CDK7 (CORUM) [PMID 15546612]; CDK9 (CORUM) [PMID 15546612]; CREBBP (CORUM) [PMID 9710619]; DRAP1 (CORUM) [PMID 9710619]; EP300 (CORUM) [PMID 11867769, 15546612]; ERCC3 (CORUM) [PMID 9710619]; ESR1 (CORUM) [PMID 11867769]; ESR2 (CORUM) [PMID 11867769]; GTF2B (CORUM) [PMID 9710619]; GTF2E1 (CORUM) [PMID 9710619]; GTF2F1 (CORUM) [PMID 9710619]; GTF2H1 (CORUM) [PMID 9710619]; GTF2H3 (CORUM) [PMID 9710619]; INPP5K (CORUM) [PMID 15546612]; KAT2B (CORUM) [PMID 9710619]; MAML1 (CORUM) [PMID 15546612]; MED1 (CORUM) [PMID 10024883, 10198638, 10882111, 11834832, 11867769, 14657022 and 3 more]; MED10 (CORUM) [PMID 9734358, 10882111, 11867769, 15175163]; MED11 (CORUM) [PMID 15175163]; MED12 (IntAct/CORUM) [PMID 10198638, 10882111, 11834832, 11867769, 14657022, 14681455 and 4 more].
CDK8 is in a complex with MED13 (IntAct/CORUM) [PMID 10198638, 10882111, 11834832, 11867769, 14657022, 14681455 and 4 more]; MED13L (CORUM) [PMID 15175163]; MED14 (CORUM) [PMID 9734358, 10024883, 10198638, 10882111, 11416138, 11834832 and 3 more]; MED15 (CORUM) [PMID 11834832, 14657022, 15175163]; MED16 (CORUM) [PMID 10198638, 10882111, 11867769, 14657022, 15175163]; MED17 (CORUM) [PMID 10198638, 10882111, 11834832, 11867769, 14657022, 15175163]; MED18 (CORUM) [PMID 15175163]; MED19 (CORUM) [PMID 15175163]; MED20 (CORUM) [PMID 10882111, 11867769, 15175163]; MED21 (CORUM) [PMID 9710619, 9734358, 10024883, 10198638, 10882111, 11834832 and 2 more]; MED22 (CORUM) [PMID 15175163]; MED23 (CORUM) [PMID 9734358, 10353252, 11416138, 11834832, 11867769, 14657022 and 1 more]; MED24 (CORUM) [PMID 10024883, 10198638, 10882111, 11834832, 11867769, 15175163]; MED25 (CORUM) [PMID 11834832, 14657022, 15175163]; MED26 (CORUM) [PMID 11834832, 14657022, 15175163]; MED27 (CORUM) [PMID 10198638, 10882111, 15175163]; MED28 (CORUM) [PMID 15175163]; MED29 (CORUM) [PMID 15175163]; MED30 (CORUM) [PMID 15175163]; MED31 (CORUM) [PMID 10024883, 10882111, 15175163]; MED4 (CORUM) [PMID 10198638, 15175163]; MED6 (CORUM) [PMID 9734358, 10024883, 10198638, 10882111, 11416138, 11834832 and 4 more]; MED7 (CORUM) [PMID 10353252, 10882111, 11834832, 11867769, 14657022, 15175163 and 1 more]; MED8 (CORUM) [PMID 15175163]; MED9 (CORUM) [PMID 15175163].
CDK8 is in a complex with NCOA1 (CORUM) [PMID 11867769]; NOTCH1 (CORUM) [PMID 15546612]; PARP1 (CORUM) [PMID 15808511]; PCSK4 (CORUM) [PMID 9710619]; POLR2A (CORUM) [PMID 9710619, 15546612]; RBPJ (CORUM) [PMID 15546612]; SMARCA2 (CORUM) [PMID 9710619]; SMARCA4 (CORUM) [PMID 9710619]; SMARCB1 (CORUM) [PMID 9710619]; SMARCC1 (CORUM) [PMID 9710619]; SMARCC2 (CORUM) [PMID 9710619]; SMARCD1 (CORUM) [PMID 9710619]; SMARCE1 (CORUM) [PMID 9710619]; SUPT16H (CORUM) [PMID 15546612]; SUPT6H (CORUM) [PMID 15546612]; TBP (CORUM) [PMID 9710619]; THRAP3 (CORUM) [PMID 10198638, 10882111].